# regulation of cell projection assembly

Organism: Rattus norvegicus
Source: Gene Ontology annotations
Aspect: biological process
Evidence codes: IBA biological aspect of ancestor; IMP mutant phenotype; ISO sequence orthology; ISS sequence or structural similarity

Any process that modulates the rate, frequency, or extent of cell projection assembly.

Genes annotated directly (5):
- Ccl19 (C-C motif chemokine ligand 19): involved in, ISO
- Cttn (cortactin): involved in, IMP PMID:19373774
- Fam110c (family with sequence similarity 110, member C): involved in, ISS; IBA; ISO
- Src (SRC proto-oncogene, non-receptor tyrosine kinase): acts upstream of or within, ISO
- Wasl (WASP like actin nucleation promoting factor): involved in, IMP PMID:19373774

Further genes annotated to more specific terms (243):
Abi2, Abi3, Abitram, Actr2, Actr3, Adamts16, Akirin1, Akt1, Anln, Anp32a, Apc, Aqp1, Arap1, Arf4, Arf6, Arhgap24, Arhgap35, Arhgap44, Arhgef2, Arhgef5, Arpc2, Asap1, Atg3, Atg5, Atmin,
Atp7a, Atp8b1, Auts2, Avil, Bbs4, Bin3, Brk1, C3h15orf62, Carmil2, Cav1, Ccdc88a, Ccl21, Ccp110, Cdc42, Cdc42ep1, Cdc42ep2, Cdc42ep4, Cdk10, Cdkl1, Cdkl5, Cep120, Cep128, Cep135, Cep97, Cfl1,
Cln3, Clrn1, Cntrob, Cobl, Coro1c, Cpap, Crocc, Csf2, Cul3, Cyfip1, Cyld, Daam2, Dbn1, Dcdc2a, Def8, Dmtn, Dnm2, Dnm3, Dock11, Dpysl3, Dync2li1, Dynll1, Dynlt2b, Dzip1, Entr1,
Entr1l1, Entr1l2, Entr1l3, Epha2, Ephb2, Eps8, Eps8l1, Eps8l2, Espn, Evi5l, Evl, F2rl1, Fam98a, Fer, Fmr1, Fnbp1l, Frmd7, Fscn1, Fuz, Gap43, Gdi2, Gpm6a, Gsk3b, Hap1, Hck,
Hdac4, Hnf4a, Hras, Hrg, Hrgl1, Hsp90aa1, Htt, Icam1, Ift140, Ift20, Ift88, Il5, Kank1, Katnip, Kctd10, Kctd17, Kif24, Kif9, Kit, Lima1, Limk2, Lpar1, Luzp1, Mak, Map4,
Mapk15, Mapk8, Mapk9, Marchf7, Mark4, Mcidas, Mien1, Mir196a1, Mir196a2, Mns1, Mphosph9, Msn, Mstn, Mtor, Myo10, Myo3a, Myo3b, Nckap1, Ndel1, Neurl1, Nlgn1, Nme4, Noto, Nrp1, Nrxn1,
Nsf, Ocln, Odad3, Odf2, Odf2l, P2rx7, P2ry12, Palld, Palm, Pfn1, Pfn2, Pik3r1, Plce1, Plek2, Plekhm1, Plppr5, Plxnb3, Podxl, Ppp1r35, Ppp1r9a, Pqbp1, Prkcd, Prkcq, Rab10, Rab11a,
Rab11b, Rab11fip3, Rab17, Rab29, Rab3ip, Rab5a, Rab5al1, Rabep2, Rabl3, Rac1, Rac2, Rala, Rap1gap, Rap2a, Rapgef2, Rapgef6, Rbx1, Rcc2, Rhoa, Rhog, Rhoq, Ripor2, Rp1, Saxo1, Saxol1,
Sdccag8, Septin7, Septin9, Sh3yl1, Slit2, Srf, Stap1, Stau2, Stk26, Syne1, Syne2, Tacstd2, Tapt1, Tbc1d30, Tbc1d7, Tchp, Tenm2, Tesk1, Tgfb3, Tgfbr1, Tmem216, Tmem67, Tnf, Tnik, Trim32,
Trpm2, Ttbk2, Twf1, Twf2, Usp17l8, Usp17la, Usp17la2, Usp17lh, Was, Wasf2, Washc1, Wdpcp, Wdr44, Wnt1, Wrap73, Yap1, Zmynd10, Zmynd8

Identifier: GO:0060491
Parent terms: is a regulation of cell projection organization; is a regulation of cellular component biogenesis
Regulates: regulates cell projection assembly
Child terms with annotated genes: regulation of plasma membrane bounded cell projection assembly (247)
